RNA polymerase II CTD heptapeptide repeat kinase activity
Drosophila melanogaster, Gene Ontology annotations

Catalysis of the reaction: ATP + RNA polymerase II large subunit CTD heptapeptide repeat (consensus YSPTSPS) = ADP + H+ + phosphorylated RNA polymerase II.

Identifier: GO:0008353
Synonyms: RNA polymerase II carboxy-terminal domain kinase activity
Parent terms: is a protein serine/threonine kinase activity; is a RNA polymerase II CTD heptapeptide repeat modifying activity
Aspect: molecular function
Evidence codes: IBA biological aspect of ancestor; IDA direct assay; IEA electronic annotation; ISS sequence or structural similarity; TAS traceable author statement

Genes annotated directly (6):
- Cdk7 (Cyclin-dependent kinase 7): enables, IDA PMID:11447116; IDA PMID:12972606; IEA; IBA
- Cdk9 (Cyclin-dependent kinase 9): enables, TAS PMID:10766736; IDA PMID:8900211; IDA PMID:9593731; IBA
- Cdk2 (Cyclin-dependent kinase 2): enables, IEA
- Cdk1 (Cyclin-dependent kinase 1): enables, IEA
- Cdk12 (Cyclin-dependent kinase 12): enables, IDA PMID:20952539; IEA; ISS; IBA
- Cdk8 (Cyclin-dependent kinase 8): enables, IEA

Complexes and other annotated entities (2):
- Cyclin K-CDK12 complex: enables, IDA PMID:20952539
- Positive transcription elongation factor B complex: enables, IDA PMID:9593731
